Organism: Sus scrofa
Source: Gene Ontology annotations
Aspect: cellular component
Evidence codes: IEA electronic annotation

Genes annotated directly (2):
- FGD4 (FYVE, RhoGEF and PH domain containing 4): colocalizes with, IEA
- VPS35 (VPS35 retromer complex component): located in, IEA

GO term: mitochondrion-derived vesicle
A vesicle derived via budding from a mitochondrion. These vesicles often contain inner membrane and, much more rarely, cristae.
Identifier: GO:0099073
Synonyms: MDV
Parent terms: is a cytoplasmic vesicle
